Gene list: MP_ABNORMAL_MESENCHYME_MORPHOLOGY
Species: Mus musculus
Database: MSigDB 2026.2.Mm, Mammalian Phenotype Ontology
Description: any structural anomaly of the loosely packed, unspecialized cells that derive mostly from the mesoderm and contribute to connective tissue, bone, cartilage and circulatory and lymphatic systems
Exact source: MP:0006301

Members (77):
- Adam10 (a disintegrin and metallopeptidase domain 10)
- Aldh1a3 (aldehyde dehydrogenase family 1, subfamily A3)
- Alg3 (ALG3 alpha-1,3- mannosyltransferase)
- Alx1 (ALX homeobox 1)
- Alx3 (aristaless-like homeobox 3)
- Arl6 (ADP-ribosylation factor-like 6)
- Atp2c1 (ATPase, Ca++-sequestering)
- Bmp4 (bone morphogenetic protein 4)
- Cfl1 (cofilin 1, non-muscle)
- Commd1 (COMM domain containing 1)
- Dact1 (dishevelled-binding antagonist of beta-catenin 1)
- Ddx11 (DEAD/H box helicase 11)
- Dll1 (delta like canonical Notch ligand 1)
- Dll3 (delta like canonical Notch ligand 3)
- Drap1 (DR1 associated protein 1)
- Dync2li1 (dynein cytoplasmic 2 light intermediate chain 1)
- Elf5 (E74-like factor 5)
- Epb41l5 (erythrocyte membrane protein band 4.1 like 5)
- Exoc4 (exocyst complex component 4)
- Fbxl19 (F-box and leucine-rich repeat protein 19)
- Fgfr1 (fibroblast growth factor receptor 1)
- Fn1 (fibronectin 1)
- Foxa2 (forkhead box A2)
- Fuz (fuzzy planar cell polarity protein)
- G6pdx (glucose-6-phosphate dehydrogenase X-linked)
- Gjb2 (gap junction protein, beta 2)
- Glmn (glomulin, FKBP associated protein)
- Gt(ROSA)26Sor (gene trap ROSA 26, Philippe Soriano)
- Has2 (hyaluronan synthase 2)
- Hectd1 (HECT domain E3 ubiquitin protein ligase 1)
- Hif1a (hypoxia inducible factor 1, alpha subunit)
- Hira (histone cell cycle regulator)
- Hyal2 (hyaluronoglucosaminidase 2)
- Itga5 (integrin alpha 5 (fibronectin receptor alpha))
- Kat2a (K(lysine) acetyltransferase 2A)
- Kdm2b (lysine (K)-specific demethylase 2B)
- Kmt2a (lysine (K)-specific methyltransferase 2A)
- Lemd2 (LEM domain containing 2)
- Lrp6 (low density lipoprotein receptor-related protein 6)
- Mapk7 (mitogen-activated protein kinase 7)
- Mecom (MDS1 and EVI1 complex locus)
- Med12 (mediator complex subunit 12)
- Mesp1 (mesoderm posterior 1)
- Mesp2 (mesoderm posterior 2)
- Mib1 (MIB E3 ubiquitin protein ligase 1)
- Mixl1 (Mix paired-like homeobox)
- Msgn1 (mesogenin 1)
- Nckap1 (NCK-associated protein 1)
- Nup133 (nucleoporin 133)
- Ovol2 (ovo like zinc finger 2)
- Pdgfra (platelet derived growth factor receptor, alpha polypeptide)
- Pdpk1 (3-phosphoinositide dependent protein kinase 1)
- Pibf1 (progesterone immunomodulatory binding factor 1)
- Pkn2 (protein kinase N2)
- Pmm2 (phosphomannomutase 2)
- Poglut1 (protein O-glucosyltransferase 1)
- Prdm1 (PR domain containing 1, with ZNF domain)
- Prkar1a (protein kinase, cAMP dependent regulatory, type I, alpha)
- Ptk2 (PTK2 protein tyrosine kinase 2)
- Rev3l (REV3 like, DNA directed polymerase zeta catalytic subunit)
- Rspo2 (R-spondin 2)
- Rtel1 (regulator of telomere elongation helicase 1)
- Ski (ski proto-oncogene)
- Slc31a1 (solute carrier family 31, member 1)
- Smad1 (SMAD family member 1)
- Sox10 (SRY (sex determining region Y)-box 10)
- Stk11 (serine/threonine kinase 11)
- Supt20 (SPT20 SAGA complex component)
- Tbx6 (T-box 6)
- Tcf15 (transcription factor 15)
- Trp53 (transformation related protein 53)
- Ttn (titin)
- Vax1 (ventral anterior homeobox 1)
- Vcl (vinculin)
- Wnt5a (WNT family member 5A)
- Wt1 (WT1 transcription factor)
- Zfp568 (zinc finger protein 568)
